Organism: Mus musculus (genes given as human orthologs)
Source: Harmonizome dataset MPO Gene-Phenotype Associations
Set type: phenotype
Association: gene-phenotype associations from phenotyping studies of knockout mice
Measurement: association by various assays depending on phenotype

Genes (10):
ABI2 CRYGS AGPS LIM2 NRCAM PXDN CRYAB FOXE3 LGR4 ANK2

Set: disorganized secondary lens fibers
deformation or misalignment of the elongated cells that form the crystalline lens (Mammalian Phenotype Ontology, MP_0002579)
Link: http://www.informatics.jax.org/searches/Phat.cgi?id=MP:0002579
